Organism: Macaca mulatta
Source: Gene Ontology annotations
Aspect: biological process
Evidence codes: ISS sequence or structural similarity

Genes annotated directly (1):
- RIPK3 (receptor interacting serine/threonine kinase 3): involved in, ISS

Further genes annotated to more specific terms (1):
- FADD (Fas associated via death domain)

GO term: regulation of CD8-positive, alpha-beta cytotoxic T cell extravasation
Any process that modulates the frequency, rate or extent of CD8-positive, alpha-beta cytotoxic T cell extravasation.
Identifier: GO:2000452
Parent terms: is a regulation of CD8-positive, alpha-beta T cell extravasation
Regulates: regulates CD8-positive, alpha-beta cytotoxic T cell extravasation
Child terms with annotated genes: positive regulation of CD8-positive, alpha-beta cytotoxic T cell extravasation (1)
